Organism: Macaca mulatta
Source: Gene Ontology annotations
Aspect: biological process
Evidence codes: IEA electronic annotation

Genes annotated directly (1):
- P2RY12 (purinergic receptor P2Y12): involved in, IEA

Further genes annotated to more specific terms (4):
CSF1, CX3CL1, STAP1, TREM2

GO term: regulation of microglial cell migration
Any process that modulates the frequency, rate or extent of microglial cell migration.
Identifier: GO:1904139
Parent terms: is a regulation of glial cell migration; is a regulation of macrophage migration
Regulates: regulates microglial cell migration
Child terms with annotated genes: negative regulation of microglial cell migration (1); positive regulation of microglial cell migration (3)
